MEN 10376
Homo sapiens, Probes & Drugs

Targets (4):
- RECQL (RecQ like helicase): biochemical pActivity 4.7
- MEN1 (menin 1): biochemical pActivity 5.1
- TACR2 (tachykinin receptor 2): antagonist; biochemical pActivity 8.1; cellular pActivity 7.11
- KMT2A (lysine methyltransferase 2A): biochemical pActivity 5.1
